Organism: Mus musculus
Source: miEAA, miRTarBase mature

microRNAs (2):
- mmu-miR-743a-3p
- mmu-miR-743b-3p

microRNA set: Top2a
